collagen type V trimer
Bos taurus, Gene Ontology annotations

A collagen heterotrimer containing type V alpha chains; [alpha1(V)]2alpha2(V) and alpha1(V)alpha2(V)alpha3(V) trimers have been observed; type V collagen triple helices associate to form fibrils.

Identifier: GO:0005588
Parent terms: is a fibrillar collagen trimer
Aspect: cellular component
Evidence codes: IBA biological aspect of ancestor; IEA electronic annotation; NAS non-traceable author statement

Genes annotated directly (3):
- COL5A2 (collagen type V alpha 2 chain): part of, NAS PMID:29853175; NAS PMID:37158802; IEA
- COL5A3 (collagen type V alpha 3 chain): part of, NAS PMID:29853175; IEA
- COL5A1 (collagen type V alpha 1 chain): part of, NAS PMID:29853175; NAS PMID:37158802; IBA; IEA
